# Glaucoma, Primary Open Angle

Organism: Homo sapiens
Source: DisGeNET, curated associations
Class: Disease or Syndrome

Associated genes (13):
- OPTN (optineurin): score 0.80; CTD, GENOMICS_ENGLAND, UNIPROT; 14 papers
- MYOC (myocilin): score 0.50; CTD; 1 papers
- CAV1 (caveolin 1): score 0.40; CTD; 1 papers
- CAV2 (caveolin 2): score 0.40; CTD; 1 papers
- WDR36 (WD repeat domain 36): score 0.40; CTD; 1 papers
- CDKN2B-AS1 (CDKN2B and CDKN2A antisense cis and trans regulatory RNA 1): score 0.40; CTD; 1 papers
- TMCO1 (transmembrane and coiled-coil domains 1): score 0.38; CTD; 1 papers
- FNDC3B (fibronectin type III domain containing 3B): score 0.35; CTD; 1 papers
- TXNRD2 (thioredoxin reductase 2): score 0.33; CTD; 1 papers
- FOXC1 (forkhead box C1): score 0.32; CTD; 1 papers
- PTGS2 (prostaglandin-endoperoxide synthase 2): score 0.32; CTD; 1 papers
- ATXN2 (ataxin 2): score 0.31; CTD; 1 papers
- TP53BP2 (tumor protein p53 binding protein 2): score 0.31; GENOMICS_ENGLAND; 1 papers

UMLS: C0339573
